GSK2213727A
Homo sapiens, Probes & Drugs

Targets (15):
- CLK1 (CDC like kinase 1): inhibitor; biochemical pActivity 6.47
- CLK4 (CDC like kinase 4): inhibitor; biochemical pActivity 6.03
- COQ8A (coenzyme Q8A): inhibitor; biochemical pActivity 6.16
- FER (FER tyrosine kinase): inhibitor; biochemical pActivity 7.08
- FES (FES proto-oncogene, tyrosine kinase): inhibitor; biochemical pActivity 6.22
- IGF1R (insulin like growth factor 1 receptor): inhibitor; biochemical pActivity 7.02
- INSR (insulin receptor): inhibitor; biochemical pActivity 7.25
- MAPK8 (mitogen-activated protein kinase 8): biochemical pActivity 5.7
- PLK1 (polo like kinase 1): inhibitor; biochemical pActivity 5.91
- PRKCZ (protein kinase C zeta): inhibitor; biochemical pActivity 5.78
- PTK2 (protein tyrosine kinase 2): inhibitor; biochemical pActivity 6.64
- PTK2B (protein tyrosine kinase 2 beta): inhibitor; biochemical pActivity 7.03
- RIPK3 (receptor interacting serine/threonine kinase 3): inhibitor; biochemical pActivity 5.75
- TNK1 (tyrosine kinase non receptor 1): inhibitor; biochemical pActivity 6.53
- TTK (TTK protein kinase): inhibitor; biochemical pActivity 5.74
